trochanter
Drosophila melanogaster, FlyBase phenotype annotations (phenotypic class, or the anatomical structure affected)

Small, second most proximal segment of the adult leg. It is located between the coxa and femur.

Identifier: FBbt:00004643
Parent terms: is a segment of leg
Child terms with annotated genes: metathoracic trochanter (2)

Genes whose perturbation gives this phenotype (7):
- Dll (Distal-less): Dll<3> PMID:9654018; Dll<17> (somatic clone) PMID:9303541
- exd (extradenticle): exd<1> PMID:9012512
- fng (fringe): fng<13> (somatic clone) PMID:10357895
- Gug (Grunge): Gug<35> (somatic clone) PMID:11874908
- hth (homothorax): hth<C1> (somatic clone) PMID:9834190; hth<Meis1-P2> (somatic clone) PMID:16778079
- klu (klumpfuss): klu<212lR51C> PMID:9272953
- tsh (teashirt): tsh<md621> PMID:10842058

Further genes annotated to more specific terms (2):
Pcl wg
